FOXE3 (forkhead box E3)
Homo sapiens, ChEA3, GTEx co-expression library

Content: the 300 genes whose expression follows the factor's most closely across GTEx samples

Co-expressed genes (300):
KCNK12, KHDC3L, ANGPTL7, NEK1, CLCN2, SLC25A48, CDH7, WNT6, DCLK3, KIF19, DHH, EGFL8, SHC4, LMTK1, PTCH1, NRIP2, HSPA12A, TAFA5, BMP8B, CLDN19, ARHGAP39, GLI1, OR6B2, TMPRSS5, PLEKHA4,
APOD, ANKRD13B, CNTF, EXOSC10, SOX10, DRP2, BIRC7, LINC02529, NCMAP, OR6B3, LGI4, LCTL, CADM4, SLC2A1, GAS2L3, FOXD3-AS1, PMP22, PRX, MIA, MAPK8IP1, SPTBN5, GAS7, ARHGAP19, CAHM, PTPDC1,
LINC01028, SORCS2, FOXD2, PCBP4, TMEM215, SECISBP2L, PLK5, SFRP5, TNRC6C, KCNMB4, HES7, INF2, USP53, ITGB8, NGFR, PRELID3A, FOXD3, ZNF536, KCTD2, SORCS1, NPFFR1, LINC02060, BICD1, ARHGEF10, IL17B,
PPEF2, C20orf203, LMO7DN, TFAP2E, CHL1-AS2, PRRG3, PTH2, SEMA3B, RASGEF1C, L1CAM, SNORD3G, ZDHHC8, GALNT17, KCNA2, IGFBP6, EXTL1, EHBP1, PURG, FAM178B, CEP97, RADIL, ZNF534, COL6A4P1, CDH19, SCRN1,
JAKMIP2, GNRH1, B4GALNT1, MGAT3, GPR173, MPZ, SPTAN1, PLLP, ENTPD2, LCNL1, CADM3, DLEU7, EMILIN3, COL28A1, TLE2, SOX8, TMOD2, SPTBN4, KANK4, ITGA6, CAPRIN2, SEMA4C, MATN3, LRFN4, GAL3ST1,
TMEM132B, TRIM46, GFY, IL1RAPL1, B4GALNT4, RAB26, FBXO44, PLXNB3, LAS1L, LINC02181, ZIC2, MIR657, NRXN1, ADAMTS14, SLC25A41, PTGDS, PRIMA1, BBS2, LINC01284, TMEM178A, UNCX, LINC00304, SH3TC2, RNF103, AHNAK,
ARHGAP21, FMN2, SPIRE1, RAP1GDS1, PAX6, NRN1L, TRPM3, CDO1, SLITRK2, ZNF30, LINC02054, ZIC3, PAPLN, LMO7DN-IT1, GIT1, ELMO2, USP46, LINC02110, CHL1, MACC1-AS1, RBM33, ANK3, ASIC3, TMEM145, LINC02567,
EZH1, WFIKKN1, TRIM3, NDRG2, GLUL, RUNX1T1, PHEX-AS1, PVALEF, SBSPON, SRRM3, ABCA2, CTSF, ALS2, IL9, UBAP1L, CYB5R2, NISCH, ADD1, CORO2B, DAB1, CRTAM, ZFYVE28, IGLON5, STRC, TEF,
IGSF8, TJP1, SLC35F4, LRRC8B, VIT, NLGN2, ST6GALNAC2, KCNA1, IGSF11, SLC35F3, PMP2, HERC2P9, CHL1-AS1, DAB2IP, NRXN3, PDRG1, LINC02242, CLASP2, CNKSR2, SCN2A, MICAL3, ADD3, PLEC, POLR2F, CACNA1A,
NIM1K, SPAG9, PPFIA4, CAMK2B, PDZD2, TUBB4A, NDST3, CCNP, CHAT, ADAM20P1, DACT1, MPRIP, SHISA6, RTKN, CD99L2, TCEA2, GPR158, ENTHD1, FGF17, LINC00641, FIBIN, LINC01516, EN2, SPTBN1, LGI1,
ITGB4, GPR37L1, PACS2, SRRM4, TLX3, CLIP3, TERF1, BMPR1B, BARHL1, LZTS3, PALS2, SH3TC2-DT, CNNM1, ABCG4, RGS11, GPR137C, SAFB2, GDI1, GUCA1B, PRMT7, ASIC1, FUT8, TMC7, S100B, EPB41L2,
RELN, HCN1, BEST1, GABRD, MAGI2, TENM3-AS2, THSD7A, PHYHIP, CCDC82, GACAT2, NOVA1, FSTL5, TSPYL2, GJC3, CYP2U1, CCSAP, MAB21L1, CORT, RHBDL1, PRRT2, SMCO3, CALM2, GRIK2, MICALL2, TMEM132E
